endosome transport via multivesicular body sorting pathway
Bos taurus, Gene Ontology annotations

The directed movement of substances from endosomes to lysosomes or vacuoles by a pathway in which molecules are sorted into multivesicular bodies, which then fuse with the target compartment.

Identifier: GO:0032509
Synonyms: endosome transport via MVB sorting pathway
Parent terms: is a endosomal transport; is a multivesicular body sorting pathway
Child terms with annotated genes: endosome to lysosome transport via multivesicular body sorting pathway (7); late endosome to vacuole transport via multivesicular body sorting pathway (7)
Aspect: biological process
Evidence codes: IBA biological aspect of ancestor; IEA electronic annotation; ISS sequence or structural similarity

Genes annotated directly (4):
- CHMP1B (charged multivesicular body protein 1B): involved in, IBA
- CHMP2B (charged multivesicular body protein 2B): involved in, IBA
- CHMP3 (charged multivesicular body protein 3): involved in, IBA
- LAPTM4B (lysosomal protein transmembrane 4 beta): involved in, ISS

Genes annotated directly: involved in, IEA (6):
- VPS36 (vacuolar protein sorting 36 homolog)
- CHMP4C (charged multivesicular body protein 4C)
- VPS4B (vacuolar protein sorting 4 homolog B)
- RILP (Rab interacting lysosomal protein)
- VPS28 (VPS28 subunit of ESCRT-I)
- VPS4A (vacuolar protein sorting 4 homolog A)

Further genes annotated to more specific terms (10):
- VCP (valosin containing protein)
- VTA1 (vesicle trafficking 1)
- UBXN6 (UBX domain protein 6)
- CHMP4A (charged multivesicular body protein 4A)
- MVB12A (multivesicular body subunit 12A)
- CHMP5 (charged multivesicular body protein 5)
- RUFY4 (RUN and FYVE domain containing 4)
- LYST (lysosomal trafficking regulator)
- VPS25 (vacuolar protein sorting 25 homolog)
- PTPN23 (protein tyrosine phosphatase non-receptor type 23)
